Organism: Homo sapiens
Source: Harmonizome dataset HMDB Metabolites of Enzymes
Set type: metabolite
Association: protein-metabolite associations by manual literature curation
Measurement: association by literature curation

Genes (30):
APOC2 CEL CES1 CPT1A CPT1B CPT2 DGAT1 DGAT2 GPAT3 LIPA LIPC LIPE LIPF LIPG LPL MGLL MOGAT1 MOGAT2 MOGAT3 MTTP P4HB PLB1 PLIN4 PNLIP PNLIPRP1
PNLIPRP2 PNLIPRP3 PNPLA2 PNPLA3 PNPLA4

Gene list: TG(16:1(9Z)/18:0/18:2(9Z,12Z))[iso6]
Link: http://www.hmdb.ca/metabolites/HMDB05425
